Transcription factor: PIN1 (peptidylprolyl cis/trans isomerase, NIMA-interacting 1)
Species: Homo sapiens
Database: ChEA3 tissue library, muscle
Content: genes co-expressed with the factor in samples of this tissue

Co-expressed genes (300):
MRPL28, NT5C, NUDT16L1, PRDX5, ANTKMT, CDC34, GADD45GIP1, TSR3, MRPS34, TMEM160, GCAT, MZT2B, FBXL15, TIMM13, HSD17B10, ZNF428, SSNA1, NAXE, ROGDI, SLC33A2, WDR18, NSUN5, BCAT2, RPS19BP1, MRPL4,
CLPP, DDT, TMED1, SCAND1, HSPBP1, NUBP2, DNPH1, LYPLA2, TIMM17B, DGCR6L, DMAC2, GTF3C5, TMEM205, CUEDC2, FLYWCH2, ABHD17A, MRPL12, NDUFAF8, AURKAIP1, FDX2, RALY, BABAM1, CCDC106, POLR2E, COMTD1,
CHLSN, MRPS12, TRAPPC6A, NDUFB8, ZNF787, PTGES2, SLX9, MLST8, CLTB, POLD2, ZFTRAF1, LAMTOR1, STRA13, NDUFS6, METTL26, EDF1, TMUB1, PRDX2, SAC3D1, PEMT, NKIRAS2, TSSC4, PFDN6, DDX49, NR2F6,
C1orf122, ISOC2, GIPC1, LSM4, DCXR, RBM42, FLOT2, NAA10, MIIP, MRPS26, ECI1, ADCK5, PMPCA, ATP5IF1, ATAD3A, COPS9, C8orf82, PNKD, DDA1, UQCR11, NDUFA13, COMMD7, PPP1R16A, ZNF444, SURF2,
TM7SF2, BUD23, SARS2, RNF5, PEX14, TUSC2, RNASEH2C, R3HCC1, MBD3, ARL6IP4, SGTA, ATP6V0B, PMVK, UQCC3, MICOS13, TMEM147, DOHH, PHB1, CDIP1, TPRN, MPND, CALM3, POP7, APBB1, TIMM22,
MCRS1, MCAT, MRPL41, PDXP, URM1, PUF60, PPP1CA, TAF6L, NELFB, ACAA1, MSRB2, IDH3G, HRAS, TELO2, MRPS11, FAM3A, ARL2, DUS1L, REEP2, GPS1, PTPA, PAGR1, RHBDD3, GRHPR, ATP5MF,
CDC37, NOC2L, OTUB1, PPP5C, MLF2, RHOT2, NME3, DPM3, SPOUT1, ATP5ME, FLAD1, HSPB1, CTB-50L17.10, TMEM141, PSMC3, BAK1, MIGA2, KPTN, SDR39U1, CDK16, PSMC5, NDUFA11, RAB40C, NTHL1, ALKBH7,
SCRN2, DCTN3, WDR13, ZNF771, NOSIP, WASH3P, PQBP1, CIAO2B, TMEM161A, TIMM44, DNAJC30, FIZ1, E4F1, COX8A, RHOD, SMARCD3, NDUFS8, TRIR, RABL6, GET4, DNAJC4, TSEN54, OXLD1, COQ4, TUFM,
CITED4, POLR2L, SDHAF1, PCBD1, ERI3, CNPPD1, FLOT1, MAP2K2, UBE2D2, DNLZ, MVB12A, MRPL54, MRPL52, COPE, CISD3, B4GAT1, POLR2J, TSR2, LMAN2L, ATPAF2, BOLA2B, GTPBP6, MZT2A, NDUFB7, ZFYVE19,
CIB2, BSG, TMEM129, MPV17L2, B4GALT2, EMC6, EVI5L, TMEM259, YJU2B, PSMD3, RNF208, SURF1, BORCS6, SELENOO, SHARPIN, EMC8, MUS81, IRF2BP1, ABHD14A, POLE4, TBCB, TARBP2, PXMP2, SLC25A23, HMBS,
BCL2L12, SIVA1, REX1BD, PSMD4, HGH1, FAHD2A, MPST, AAAS, THAP7, EIF3G, APEH, ZNF579, DCTPP1, CCDC107, NCBP2AS2, USP5, PSMB6, PMF1, SAT2, PAF1, VPS28, UBE2J2, RAB5IF, UBALD1, PICK1,
MCRIP2, SCO2, PAXX, ZNF511, RAB11B, ELP6, RPUSD2, ARL8A, CD320, PEX10, ATP6V0D1, COX6B1, MTG1, MAP1LC3A, MRPL38, TLE5, DNAJC11, PAFAH1B3, PGP, PSMB10, PPP1R37, ENTPD6, TST, NDUFAF3, PCYT2
